Organism: Aspergillus nidulans FGSC A4
Source: Gene Ontology annotations
Aspect: molecular function
Evidence codes: IBA biological aspect of ancestor; IEA electronic annotation

Genes annotated directly (5):
- ANIA_01982 (WD40 repeat domain-containing protein): enables, IBA; IEA
- ANIA_02965 (protein cdhA): enables, IBA; IEA
- ANIA_02511 (spindle checkpoint protein MAD2): enables, IEA
- ANIA_00814 (protein cdc20): enables, IBA; IEA
- ANIA_04571 (uncharacterized protein): enables, IBA

GO term: anaphase-promoting complex binding
Binding to an anaphase-promoting complex. A ubiquitin ligase complex that degrades mitotic cyclins and anaphase inhibitory protein, thereby triggering sister chromatid separation and exit from mitosis.
Identifier: GO:0010997
Synonyms: APC binding
Parent terms: is a protein-containing complex binding
